GO term: cysteinyl-tRNA aminoacylation
Species: Saccharomyces cerevisiae S288C
Database: Gene Ontology annotations
Description: The process of coupling L-cysteine to cysteinyl-tRNA, catalyzed by cysteinyl-tRNA synthetase. A cysteinyl-tRNA synthetase is a class-I synthetase. The activated amino acid is transferred to the 2'-OH group of a cysteine-accepting tRNA. The 2'-O-aminoacyl-tRNA will ultimately migrate to the 3' position via transesterification.
Identifier: GO:0006423
Parent terms: is a tRNA aminoacylation for protein translation
Aspect: biological process
Evidence codes: IBA biological aspect of ancestor; IDA direct assay; IEA electronic annotation

Genes annotated directly (1):
- CRS1 (cysteine--tRNA ligase): involved in, IDA PMID:9523015; IEA; IBA
